Organism: Homo sapiens
Source: miEAA, GO Annotations indirect mature

microRNAs (93):
- hsa-miR-302d-3p
- hsa-miR-6749-3p
- hsa-miR-510-3p
- hsa-miR-4258
- hsa-miR-490-3p
- hsa-miR-6779-5p
- hsa-miR-4650-5p
- hsa-miR-6799-5p
- hsa-miR-5693
- hsa-miR-548t-3p
- hsa-miR-3127-3p
- hsa-miR-520e-3p
- hsa-miR-4659b-3p
- hsa-miR-9-3p
- hsa-miR-302a-3p
- hsa-miR-302a-5p
- hsa-miR-6720-5p
- hsa-miR-1295a
- hsa-miR-192-5p
- hsa-miR-6780a-5p
- hsa-miR-5088-3p
- hsa-miR-6499-5p
- hsa-miR-744-5p
- hsa-miR-1972
- hsa-miR-495-5p
- hsa-miR-150-5p
- hsa-miR-6512-3p
- hsa-miR-6886-3p
- hsa-miR-7106-5p
- hsa-miR-4728-5p
- hsa-miR-6883-5p
- hsa-miR-4799-5p
- hsa-miR-3178
- hsa-miR-383-3p
- hsa-miR-3190-5p
- hsa-miR-766-3p
- hsa-miR-4772-5p
- hsa-miR-3192-5p
- hsa-miR-212-5p
- hsa-miR-455-3p
- hsa-miR-149-3p
- hsa-miR-186-3p
- hsa-miR-520a-3p
- hsa-miR-4778-3p
- hsa-miR-4755-3p
- hsa-miR-1273h-5p
- hsa-miR-6849-3p
- hsa-miR-483-3p
- hsa-miR-942-5p
- hsa-miR-24-3p
- hsa-miR-520h
- hsa-miR-3926
- hsa-miR-4793-3p
- hsa-miR-372-3p
- hsa-miR-365a-3p
- hsa-miR-7703
- hsa-miR-7851-3p
- hsa-miR-520b-3p
- hsa-miR-520g-3p
- hsa-miR-4537
- hsa-miR-7108-3p
- hsa-miR-7151-3p
- hsa-miR-508-5p
- hsa-miR-6756-3p
- hsa-miR-30a-5p
- hsa-miR-4659a-3p
- hsa-miR-6785-5p
- hsa-miR-4684-5p
- hsa-miR-548ap-3p
- hsa-miR-302c-3p
- hsa-miR-3689b-3p
- hsa-miR-302e
- hsa-miR-3689c
- hsa-miR-215-5p
- hsa-miR-4252
- hsa-miR-4284
- hsa-miR-4717-5p
- hsa-miR-302b-3p
- hsa-miR-548aa
- hsa-miR-30b-3p
- hsa-miR-6890-3p
- hsa-miR-6778-3p
- hsa-miR-3689a-3p
- hsa-miR-938
- hsa-miR-365b-3p
- hsa-miR-520d-3p
- hsa-miR-520c-3p
- hsa-miR-6504-3p
- hsa-miR-31-5p
- hsa-miR-373-3p
- hsa-miR-548s
- hsa-miR-3159
- hsa-miR-6771-3p

microRNA set: cleavage in ITS2 between 5.8S rRNA and LSU-rRNA of tricistronic rRNA transcript (SSU-rRNA, 5.8S rRNA, LSU-rRNA) (GO:0000448)
